Organism: Macaca mulatta
Source: Gene Ontology annotations
Aspect: biological process
Evidence codes: IEA electronic annotation

Genes annotated directly (1):
- CD55 (CD55 molecule): involved in, IEA

Further genes annotated to more specific terms (144):
NLRP3, CR1, LOC114678803, NECTIN2, LOC694466, SMAD7, CD1B, LAG3, RSAD2, STX7, CYRIB, CD1A, IL33, IFNB1, TRPM4, LOC714190, FOXJ1, NXPE3, HAVCR2, IL33R, UFL1, CD1D, MAMU-E, OPA1, IL18R1,
FBXO38, AZGP1, TNFSF13, PARP3, FOXP3, IL23R, TNFRSF14, CD4, TNFAIP3, MAMU-F, PLA2G4A, LOC694135, IL1R1, NCKAP1L, MAPK3, IL12A, H9H2Y6, A0A5F7Z919, MAD2L2, BRD2, FADD, ASCL2, TRAF6, AHR, CD81,
LILRB1, IL27RA, HFE, MAP3K7, PDCD1, TGFB1, CARD9, KLRC1, TP53BP1, TNFRSF1B, ZBTB1, IL4, LOC694341, MSH2, ANXA1, LOC694076, ZC3H12A, KMT5C, TBX21, STAT5A, CD1E, IL2, RC3H1, LOC694600, LOC100426197,
TREM2, LOC719702, PRKCQ, IL18, CCR2, CD226, EP300, PAXIP1, H9H333, RC3H2, SHLD1, IL40, IL1B, CR1L, MALT1, SLC22A13, C4BPA, IL4I1, BTLA, FZD5, KLRD1, C4BPB, DENND1B, YWHAG, MAMU-DRA,
RIF1, SLC15A4, B2M, RIPK3, PRKCZ, LOC694372, NLRP10, TRAF2, IL23A, ZP3, CLEC7A, PVR, CD69, LOXL3, CLEC6A, MLH1, MR1, CD7, CR2, A0A5F8AGU7, SOCS5, TNFSF12, CD1C, LOC106998081, IL12RB1,
USP5, ARG1, LOC720132, IL27, MAMU-A3, CD80, PMS2, PRKAA1, CD46, A0A5F8A6E2, AGER, IL12B, PTPRC, LOC106995452, HMCES, SUPT6H, CD274, WAS, TFRC

GO term: regulation of adaptive immune response based on somatic recombination of immune receptors built from immunoglobulin superfamily domains
Any process that modulates the frequency, rate, or extent of an adaptive immune response based on somatic recombination of immune receptors built from immunoglobulin superfamily domains. An example of this process is found in the Gnathostomata.
Identifier: GO:0002822
Parent terms: is a regulation of adaptive immune response
Regulates: regulates adaptive immune response based on somatic recombination of immune receptors built from immunoglobulin superfamily domains
Child terms with annotated genes: regulation of germinal center formation (3); regulation of tolerance induction dependent upon immune response (3); regulation of T cell mediated immunity (87); regulation of B cell mediated immunity (30); negative regulation of adaptive immune response based on somatic recombination of immune receptors built from immunoglobulin superfamily domains (41); positive regulation of adaptive immune response based on somatic recombination of immune receptors built from immunoglobulin superfamily domains (92); regulation of T-helper 1 type immune response (19); regulation of T-helper 17 type immune response (23)
